# skeletal muscle glycogen content and metabolism quantitative trait locus

Organism: Homo sapiens
Source: GenCC gene-disease validity submissions

Genes (1):
- PRKAG3 (protein kinase AMP-activated non-catalytic subunit gamma 3): moderate (autosomal dominant, PanelApp Australia) PMID:10818001 PMID:17878938

Identifier: MONDO:0033571
